Organism: Gallus gallus
Source: Gene Ontology annotations
Aspect: biological process
Evidence codes: IEA electronic annotation

Genes annotated directly (1):
- PARK7 (Parkinsonism associated deglycase): involved in, IEA

Further genes annotated to more specific terms (11):
FZD1, IL10, ATF4, HIF1A, CTNNB1, LOC419074, PARK2, FBXW7, PINK1, NONO, MCL1

GO term: regulation of oxidative stress-induced neuron intrinsic apoptotic signaling pathway
Any process that modulates the frequency, rate or extent of oxidative stress-induced neuron intrinsic apoptotic signaling pathway.
Identifier: GO:1903376
Synonyms: regulation of neuron intrinsic apoptotic signaling pathway in response to oxidative stress
Parent terms: is a regulation of neuron apoptotic process; is a regulation of oxidative stress-induced intrinsic apoptotic signaling pathway
Regulates: regulates neuron intrinsic apoptotic signaling pathway in response to oxidative stress
Child terms with annotated genes: negative regulation of oxidative stress-induced neuron intrinsic apoptotic signaling pathway (9); positive regulation of oxidative stress-induced neuron intrinsic apoptotic signaling pathway (3); regulation of hydrogen peroxide-induced neuron intrinsic apoptotic signaling pathway (2)
